# DLIT_141, allen brain

Organism: Homo sapiens
Source: Human Reference Atlas ASCT+B tables
Organ: allen brain
References: Siletti, Kimberly et al. 2022. "Transcriptomic diversity of cell types across the adult human brain." bioRxiv. https://doi.org/10.1101/2022.10.12.511898; https://doi.org/10.1101/2022.10.12.511898

Gene markers (4):
- NPNT (nephronectin)
- RORB (RAR related orphan receptor B)
- RP11-320L2.1
- RP11-511B7.2

Located in: cerebral cortex
